Organism: Homo sapiens
Source: PTMsigDB
Category: disease-associated sites curated by PhosphoSitePlus

Proteins with sites that go down (1):
- P62805: K5-ac down; K8-ac down; K16-ac down; K12-ac down

Proteins with sites that go both ways (1):
- P68431: K9-m3 up; K14-ac down; K9-m2 up; K9-ac down

Signature: FRDA
